Organism: Homo sapiens
Source: ChEA3, Enrichr query co-occurrence library
Content: the 300 genes that most often appear with the factor in gene lists submitted for enrichment analysis

Co-occurring genes (296):
PXDN, DDR2, GLI2, DLEC1, LRIG1, EGFR, FN1, LTBP1, FBN1, GJA1, FGFR1, AURKB, THBS1, EGR1, COL1A1, SOX9, NCOA3, HHAT, LPAR1, VCAN, MEIS2, ROBO1, COL5A1, TIMP3, PDGFRA,
NFIB, ZEB2, SLIT2, TNC, TCF7L2, CDH11, AHNAK, DPYSL3, NFIA, NAV2, SMAD3, ANTXR1, COL1A2, FGFR2, BHLHE40, ETS1, ZFHX3, CELSR1, JAG1, VIM, TRPS1, CCN1, SULF1, PLPP3, MMP2,
COL3A1, COL4A2, WNT5A, MEIS1, SFRP1, PALLD, PRRX1, NR2F2, EBF1, LAMB1, CCN2, IGFBP5, SPARC, IRS1, GPC6, CDH2, FZD2, TEAD1, C1D, ADGRL2, PBX1, FOS, CALD1, EFNA5, IGF1R,
TGFB2, FAT1, DPYSL2, COL5A2, GAS1, RUNX1, CAV1, DCLK1, JUN, EPHA4, CCND1, COL12A1, EFNB2, COL4A1, FSTL1, NELL2, PCDH7, SEMA3C, EPAS1, NRP1, BNC2, FST, PDGFRB, CXCL12, ABCA1,
RUNX1T1, SOX11, EFEMP1, GATD3, AUTS2, MYO10, FLRT2, ZFHX4, INHBA, NOTCH2, RBMS3, FOXP1, SERPINB8, MECOM, IGFBP3, ZFP36L1, SETBP1, CDK6, MAF, FBN2, SERPINE2, LAMA4, MMP14, KLF4, PCDHB16,
AKAP12, LOXL2, CADM1, ID3, TGFBR2, KCNMA1, MAP1B, HTRA1, SLIT1, FZD1, AXL, PCDH18, TNS3, MYLK, LHFPL6, ID4, MRC2, COLEC12, SNAI2, LEF1, SEMA3A, PTN, NOTCH3, TNS1, COL6A1,
GRB10, MCC, SEMA5A, PDGFC, SCARA3, FANCA, PDZRN3, RND3, HMGA2, ZEB1, NCAM1, LPP, ADAMTS1, CCND2, FZD7, ETV1, FAT4, DUSP6, CYP1B1, TENM4, CCDC80, CD44, TGFBR3, RORA, NID1,
ID2, NR2F1, SULF2, MEF2C, ACTA2, KIF26B, DAB2, PRKD1, SOX4, FZD9, ADAM12, SOX5, THBS2, FOXO1, HOOK2, PXMP2, PTPRM, CDK14, PRSS23, PMEPA1, TCF7L1, GLIS3, LOX, FGFR3, FBLN2,
LGALS12, PTPN13, RUNX2, DDAH1, MN1, ZFPM2, MYC, COL11A1, HSPG2, PLXDC2, FYN, WWTR1, FOXC1, SDC2, BCL2, PTPN14, COL6A3, LAMC1, MAFB, PIK3R1, CDKN1A, NTRK2, EPHA3, SLC7A11, NTM,
NUAK1, ANK3, DOCK4, SLC1A3, SFRP2, CREB5, DCN, MME, HMCN1, DST, NOTCH1, BMPR1B, MRTFA, BACH2, BCL11A, ITGB8, BICC1, BMP2, IGF1, FBLN1, ITGA5, PRKG1, IGFBP4, PRKCSH, SOX6,
NREP, PLK2, AFF3, ITPR1, EMP1, CLU, PTPRG, TIMP2, SGK1, ANK2, COL18A1, FLNB, FRMD4A, TPM1, ENC1, POSTN, ATXN1, RARB, MET, MITF, ARID5B, KITLG, BMP4, PLCB1, KIRREL1,
PLAT, NIBAN1, LAMA2, COL6A2, GFPT2, HEG1, KIAA1217, PSD3, CACNA2D1, SORCS2, SORBS2, IGFBP7, OSMR, BOC, MYOF, PTP4A3, NAV1, TAGLN, PTCH1, LGALS1, TMEM47

Transcription factor: GLI3 (GLI family zinc finger 3)
